Kinase: DYRK4 (dual specificity tyrosine phosphorylation regulated kinase 4)
Organism: Homo sapiens
Source: KEA3, HIPPIE library
Content: binding partners from HIPPIE

Interacting proteins (19):
WDR33 PPP1CC YME1L1 HAX1 DYRK4 CDIPT RBBP4 DYRK2 CUL3 RCN1 ATP1A1 CALML5 MID1 HSP90AB1 USP11 NEDD4 HSP90AA1 TECR FBXO25
